Organism: Homo sapiens
Source: Human Phenotype Ontology gene annotations

Genes with this phenotype in their diseases (1):
- SH3BP2 (SH3 domain binding protein 2): cherubism (OMIM:118400, 3/24)

Phenotype: Lower eyelid retraction
Inferior malposition of the lower eyelid margin without eyelid eversion.
Identifier: HP:0030802
Parent terms: is a Eyelid retraction
